# immunodeficiency 88

Organism: Homo sapiens
Source: GenCC gene-disease validity submissions

Genes (1):
- TBX21 (T-box transcription factor 21): limited (autosomal recessive, Labcorp Genetics (formerly Invitae)) PMID:33296702; limited (autosomal recessive, PanelApp Australia) PMID:9393345 PMID:15496426; moderate (autosomal recessive, LiferaOmics) PMID:16177104 PMID:33296702

Identifier: MONDO:0030483
